microRNA set: positive regulation of aspartic-type peptidase activity (GO:1905247)
Species: Homo sapiens
Database: miEAA, GO Annotations indirect mature

microRNAs (14):
hsa-miR-107, hsa-miR-29b-3p, hsa-miR-3691-5p, hsa-miR-376b-5p, hsa-miR-376c-5p, hsa-miR-3939, hsa-miR-4752, hsa-miR-5191, hsa-miR-588, hsa-miR-659-3p, hsa-miR-7114-5p, hsa-miR-8056, hsa-miR-8485, hsa-miR-9-5p
